PMC9978772-Table 3.XLSX-M1 down-Original
Homo sapiens, Enrichr library Rummagene signatures

Study: PMC9978772
Set type: gene sets mined from supplementary tables of open-access papers
Resource: https://rummagene.com/

Labelled down (190):
AKR1C2, HHIP, PPM1D, EPM2AIP1, OSBPL5, KIF23, PTGDR2, SP4, QSER1, GLIPR1L1, OR2F2, IL4, CD1D, MARCKSL1, AEBP1, PLCH1, KIR2DL4, SLC7A11, CENPV, KIR3DS1, COL7A1, TNFRSF21, CALHM5, KIR2DL1, H2BW1,
TIMM23, KIR2DS5, KIR2DL5A, SPRED2, R3HDM2, KIR2DL2, LAPTM4A, LDLRAD3, TSPAN11, SOX4, KIR2DS2, CFAP74, PELI2, PDE10A, MDM4, DDX3Y, DLAT, MSI2, AKR1C4, TIMM23B, AKR1C1, ZBTB12, LRRN1, SEC14L4, CYP2F2P,
FCGR2C, DNAJC9, TFF3, SLC7A3, LYST, HOXA7, INPP5B, PHACTR1, CDC25A, GALNT2, KIR3DL1, ITPRID2, GARIN3, EIF1AY, TRDMT1, PHLPP1, UBE2J1, KIR2DS3, INHBC, EIF1AX, KRTAP5-7, DBN1, HMGB3, XCL2, LMO2,
LILRA5, GGA1, GNAQ, POU3F4, CUBN, CORIN, RUBCNL, SLC22A7, RNFT2, TCF7, ECT2, HTR2A, KIR3DL2, RAPGEFL1, CHD9, KIR3DL3, H3-5, CTTN, CD300A, SORT1, CCNJ, ZBTB44, LRRN4, PKN2, ETV5,
DEPDC7, YWHAQ, BATF3, ADGRB2, ELAVL4, KDM5D, HNRNPK, EPB41L2, DNAI3, GJC1, H3-3A, XCL1, ANP32CP, FCGR2A, BCL11B, KRTAP5-2, HOXA9, CHRNA3, SLC44A5, KIAA1217, RGMA, PTGS1, CHRNA4, CMC2, KIF20B,
OR2F1, DST, GALNT7, CCDC83, CYP2F1, UBASH3B, CD79B, GAS7, DDX5, GXYLT2, HNRNPA2B1, PALLD, KIR2DS4, TFPI, KIR2DL3, CHSY1, GPRIN1, KIR3DP1, RPS4X, POMP, ANP32A, AKR1C3, KIR2DL5B, ALDH2, FBLL1,
KIR2DP1, HPSE2, WFDC3, KRTAP5-10, FZD1, HOXA10, CAPSL, MELTF, FCGR2B, GPR4, TSPYL4, GOT1L1, PDZD9, NEK2, GNA15, ZNF169, SYCE1, EVC2, NEIL3, MBD6, RTN4, KMT2A, SIRAL2, PCGF5, USP9Y,
COL6A3, IFT81, SPCS2, PCMT1, SH2D1A, RUFY2, ADAMTS1, SMPD3, ITIH3, KIR2DS1, CEP97, CDK6, CDSN, PPEF1, CBX5
